Organism: Homo sapiens
Source: ChEA3 tissue library, endocrine glands
Content: genes co-expressed with the factor in samples of this tissue

Co-expressed genes (300):
ZSCAN16, POMGNT2, S100P, PGAM4, HMGN1P3, ABCC6P1, RP11-543E8.2, EI24P2, ABCC6P2, PRSS3P3, CTD-2200P10.1, TRAPPC2P3, RP11-107F6.4, IGHV7-81, GAPDHP19, IMPG1, ALG1L15P, RP4-734P14.4, RP11-536C10.1, RPL23AP41, SMARCE1P6, ATP6V1E1P1, PRDX2P4, RPS15AP17, UBBP3,
GSTA7P, RP11-178D12.2, RP11-255B23.1, PHB1P4, FTLP17, MTX1LP, RP11-471B18.1, AC074117.13, FDPSP3, C16orf86, RP11-569A2.2, ARF4P1, HMGN2P36, STRADBP1, TBCAP1, NPM1P4, CTB-162E12.1, RP11-14K2.1, AC007386.3, ABC13-48559800H2.1, RPL35AP35, RPS23P9, AC010132.11, CCDC71, LLNLR-285B5.1,
CHCHD2P7, PGAM1P2, SMARCE1P1, RP11-1109M24.14, CAMK1G, PPIAP2, RP11-373E16.1, RP11-137N23.1, SULT2B1, CSTA, RP13-383K5.4, AC104532.2, S100A11P2, NHP2P1, AC016734.2, ATP5MC2P1, FOXP3, RP11-84O12.2, FDPSP5, RHEBP1, PRR13P2, DHX38, EXOC3, ELOBP2, LRRC37A13P,
MUC5AC, HNRNPKP2, RP11-81A1.3, RPL29P28, RPL32P29, CTD-2194F4.2, MTCO1P45, RP11-415K20.1, TUBB4BP3, AC004556.1, RP11-430L17.1, RPS10P5, AC003080.4, AC009948.7, AC021016.7, GAPDHP23, TGM3, AC140076.1, MIX23P3, TUBB8P9, RP11-296P7.4, RPS18P13, RPL35P1, RP11-766H1.1, RP11-183G22.1,
RP11-327P2.7, RPL18P13, RP11-62J1.3, RPSAP61, RP11-369G6.2, RP11-449L13.2, GAPDHP63, TUBB2B, RPS2P55, RPL36AP51, AC010733.5, SLC25A5P3, RP4-575N6.2, PEX11G, DCLRE1B, SLX9, BCRP1, RP11-436J20.1, RPS9P1, FAM89A, RPL19P21, GSTA12P, RPL7P26, HSPE1P6, RP11-832N8.1,
ANKRD31, RP11-79L9.2, CDK20, CSTPP1, RP11-115A15.2, EEF1A1P34, HMGN1P35, RP11-247I13.3, RGS22, SHROOM2, C7orf25, QRSL1P3, FTCD, RPL3P8, C22orf23, RP1-292B18.1, OR7E59P, DUSP26, RPL31P28, MSRB1, RP11-133N21.7, RP13-585F24.1, ABCC11, RMDN3, RPL4P1,
RAB6C-AS1, RPL5P24, RP11-79D8.2, RPS10P14, CRTC2, ATP5MGP3, SNRPD2P1, RBBP4P5, RP11-736N17.11, AKR1B1P4, RP11-346C16.4, NAXD, RPL3P3, CHCHD2P2, SPAG4, PANX2, RBBP4P1, RPL29P14, RPL13P6, RP11-941H19.2, CTD-2501B8.5, GAPDHP2, RBBP4P4, CFHR4, CHTF8P1,
RPL5P28, TMX2-CTNND1, ATP5MC2P4, GCNA, RP11-79E3.1, RANP1, ASB1, RP11-326E7.1, RP11-778D9.4, CHCHD2P8, RP11-630I5.1, RP11-512M8.5, GAPDHP21, RP11-477G18.1, RP11-393N4.2, FAM174A, ATP5F1BP1, RP11-69L16.5, RPS15AP1, FAAP100, NUDT16, BOLL, HSPE1P11, IFT46, RPL36AP26,
CTC-232H10.1, RP11-771F20.1, RP1-72A23.3, EEF1A1P1, TPT1P9, RPS7P15, SERINC4, SSR4P1, CLEC4GP1, CTD-3214H19.4, RP11-190C22.1, GAPDHP64, NUDT9, PTGES2, FBXL15, RPL23AP58, MYL6P5, RANP6, EEF1A1P17, MTFP1, RPS3AP41, GPR4, SNAP47, ATP8A2, GAPDHP61,
RPL7P50, RPL18AP16, MAPK7, RPS26P13, RP11-92K2.2, CRAT, PRR13P5, RPL10AP2, PTPA, GAPDHP40, RPL5P23, RP11-204K16.1, PPOX, VPS72, FAM229B, RPSAP69, RPL5P29, RP11-69M1.4, TUFMP1, MAP1LC3C, RPL3P1, RPL21P43, STPG4, STX4, H2AZP1,
AKR1B1P2, DCTN3, ZNF222, PINX1, RPL5P9, RPL17P50, RP11-7F17.1, ZNF416, RP11-159H3.1, RPLP1P11, TMUB1, KAT5, DDX28, RP3-393P12.1, ADCK5, EEF1DP1, RPL7AP31, RPL17P33, TMEM160, EEF1A1P3, RPL32P9, ANO7, EEF1A1P30, VEGFB, ATP5MF-PTCD1,
RIC8A, RPL5P3, RP11-490H24.5, RPL24P2, RPS7P11, RP4-706A16.3, RPL4P5, PRDX3P1, EEF1A1P38, H3-5, CFAP298, PPIAL4A, RP11-367G18.2, RPSAP3, PRDX3P2, USP21, RP11-144L1.8, HSPB1P2, RPL13AP3, PEDS1-UBE2V1, NMRK2, MAF1, EIF2B3, RP11-24H1.1, CTD-2267D19.4

Transcription factor: ZNF687 (zinc finger protein 687)
